# cholelithiasis

Organism: Homo sapiens
Source: DISEASES (Jensen lab), experiments channel; confidence from 1 to 5

Presence or formation of GALLSTONES in the BILIARY TRACT, usually in the gallbladder (CHOLECYSTOLITHIASIS) or the common bile duct (CHOLEDOCHOLITHIASIS).

Genes annotated directly: confidence 1, TIGA (53):
- PLEKHH2 (pleckstrin homology, MyTH4 and FERM domain containing H2)
- DUS3L (dihydrouridine synthase 3 like)
- SDCBP (syndecan binding protein)
- FUT3 (fucosyltransferase 3 (Lewis blood group))
- FGF3 (fibroblast growth factor 3)
- UBXN2B (UBX domain protein 2B)
- DBP (D-box binding PAR bZIP transcription factor)
- LRPPRC (leucine rich pentatricopeptide repeat containing)
- ABCB1 (ATP binding cassette subfamily B member 1)
- DCLK2 (doublecortin like kinase 2)
- CAPS (calcyphosine)
- FUT5 (fucosyltransferase 5)
- VPS13B (vacuolar protein sorting 13 homolog B)
- REEP3 (receptor accessory protein 3)
- SGSM3 (small G protein signaling modulator 3)
- CATSPERD (catsper channel auxiliary subunit delta)
- IZUMO1 (izumo sperm-oocyte fusion 1)
- MRTFA (myocardin related transcription factor A)
- WWTR1 (WW domain containing transcription regulator 1)
- MAB21L2 (mab-21 like 2)
- ANO1 (anoctamin 1)
- ABCG8 (ATP binding cassette subfamily G member 8)
- ABCG5 (ATP binding cassette subfamily G member 5)
- NRTN (neurturin)
- LRBA (LPS responsive beige-like anchor protein)
- ADSL (adenylosuccinate lyase)
- NTN5 (netrin 5)
- PRR22 (proline rich 22)
- DYNC2LI1 (dynein cytoplasmic 2 light intermediate chain 1)
- RASIP1 (Ras interacting protein 1)
- SPACA4 (sperm acrosome associated 4)
- ABCB4 (ATP binding cassette subfamily B member 4)
- RANBP3 (RAN binding protein 3)
- TNRC6B (trinucleotide repeat containing adaptor 6B)
- RPL18 (ribosomal protein L18)
- JMJD1C (jumonji domain containing 1C)
- SACK1E (scaffolding CK1 anchoring protein E)
- CA11 (carbonic anhydrase 11 (inactive))
- VMAC (vimentin type intermediate filament associated coiled-coil protein)
- TM4SF4 (transmembrane 4 L six family member 4)
- BCAT2 (branched chain amino acid transaminase 2)
- FUT2 (fucosyltransferase 2 (H blood group))
- FUT6 (fucosyltransferase 6)
- FUT1 (fucosyltransferase 1 (H blood group))
- NSMAF (neutral sphingomyelinase activation associated factor)
- PTPN3 (protein tyrosine phosphatase non-receptor type 3)
- CROT (carnitine O-octanoyltransferase)
- CPS1 (carbamoyl-phosphate synthase 1)
- SPHK2 (sphingosine kinase 2)
- CYP7A1 (cytochrome P450 family 7 subfamily A member 1)
- NDUFA11 (NADH:ubiquinone oxidoreductase subunit A11)
- MAMSTR (MEF2 activating motif and SAP domain containing transcriptional regulator)
- FGF21 (fibroblast growth factor 21)

Genes annotated directly: confidence 2, TIGA (9):
HJURP, MROH2A, UGT1A1, UGT1A10, UGT1A4, UGT1A6, UGT1A7, UGT1A8, UGT1A9

Identifier: DOID:10211
Synonyms: Cholelithiases
Parent terms: is a gallbladder disease; is a biliary tract disease
